Artery cell, Choroid
Homo sapiens, CellMarker 2.0

Cell Ontology: CL:1001045
Papers: Single-cell transcriptomics of the human retinal pigment epithelium and choroid in health and macular degeneration. Proceedings of the National Academy of Sciences of the United States of America 2019 (PMID 31712411)
Tissue: Choroid
Condition: normal

Marker genes (2):
- SEMA3G (semaphorin 3G): experiment (PMID 31712411)
- HEY1 (hes related family bHLH transcription factor with YRPW motif 1): experiment (PMID 31712411)
